Set: PC(20:5(5Z,8Z,11Z,14Z,17Z)/20:2(11Z,14Z))
Species: Homo sapiens
Database: Harmonizome dataset HMDB Metabolites of Enzymes
Link: http://www.hmdb.ca/metabolites/HMDB08506
Set type: metabolite
Association: protein-metabolite associations by manual literature curation
Measurement: association by literature curation

Genes (77):
PLD1, MOGAT2, PLD2, PLA2G4B, BDH1, LRAT, PLB1, SGMS2, PLD4, LPCAT2, ATP8A1, PLTP, LPCAT3, CHKA, CEPT1, PLA2G3, PLCD3, PLA2G1B, PCTP, PLD6, PITPNA, PLSCR5, PLA2G15, PLA2G12A, LYPLA1,
PITPNM2, PITPNB, PLSCR3, PCYT1B, ATP10A, ATP8B3, SCGB1A1, PCYT1A, PEBP1, PLA2G4C, ATP10B, APOA5, SGMS1, LYPLA2, CLC, ATP11C, ATP10D, ATP11A, PLA2G12B, PLA2G4A, CHPT1, ATP8B4, ATP8A2, LCAT, PEBP4,
PLA2G4E, PLA2G6, PLSCR2, LPCAT1, PITPNM3, ATP9A, PLA2G10, PITPNM1, PLA2G5, ATP8B1, PLA2G2C, PLA2G4D, ABCB4, PLD3, PLA2G2E, PLA2G2A, PLA2G2D, ARFGAP1, PLA2G4F, PTDSS1, PLSCR4, PEMT, ATP11B, PNPLA6, ATP8B2,
PLA2G2F, PLSCR1
